dorsal/ventral axis specification
Macaca mulatta, Gene Ontology annotations

The establishment, maintenance and elaboration of the dorsal/ventral axis. The dorsal/ventral axis is defined by a line that runs orthogonal to both the anterior/posterior and left/right axes. The dorsal end is defined by the upper or back side of an organism. The ventral end is defined by the lower or front side of an organism.

Identifier: GO:0009950
Synonyms: dorsal-ventral axis specification; dorsoventral axis specification
Parent terms: is a axis specification; part of dorsal/ventral pattern formation
Child terms with annotated genes: zygotic specification of dorsal/ventral axis (2)
Aspect: biological process
Evidence codes: IEA electronic annotation

Genes annotated directly (1):
- SFRP1 (secreted frizzled related protein 1): involved in, IEA

Further genes annotated to more specific terms (2):
SMAD2, SMAD6
